# autosomal recessive spinocerebellar ataxia 8

Organism: Rattus norvegicus
Source: Alliance of Genome Resources disease annotations
Evidence codes: IEA electronic annotation

An autosomal recessive cerebellar ataxia characterized by slowly progressive neurodegeneration resulting in gait ataxia and other cerebellar signs, spasticity, secondary musculoskeletal abnormalities, and ocular movement anomalies that has material basis in homozygous or compound heterozygous mutation in SYNE1 on chromosome 6q25.2.

Associated genes (1):
- Syne1 (spectrin repeat containing nuclear envelope protein 1): implicated via orthology, IEA based on SYNE1 (Hsa)

Identifier: DOID:0111618
Synonyms: Arca1; autosomal recessive ataxia, Beauce type; Autosomal Recessive Cerebellar Ataxia Type 1; recessive ataxia of Beauce; SCAR8; SYNE1-related autosomal recessive cerebellar ataxia
Parent terms: is a autosomal recessive cerebellar ataxia
